Transcription factor: NKX1-2 (NK1 homeobox 2)
Species: Homo sapiens
Database: ChEA3 tissue library, adipose
Content: genes co-expressed with the factor in samples of this tissue

Co-expressed genes (300):
MTCO1P49, OR2AT4, OR1I1, PPY2P, RP11-61G24.1, RP11-294C11.11, ARAFP2, OR6P1, RP11-63K6.5, CH17-128G5.1, IFNA7, OR11H13P, OR2AF1P, GRAMD4P7, RP11-144M17.1, RNASE11, RP13-977E11.1, CT45A2, MTND4P2, RP11-463C8.5, OR9Q2, RP11-505K1.1, OR5M5P, MTCO1P48, KNOP1P5,
OR1D2, OR4Q1P, PRAMEF25, CCDC144NL, RP11-313I2.7, KRTAP10-5, OR56A4, RP1-172B20.6, OR8G1, PHF21B, TCHHL1, RP11-417J1.3, KRT8P22, AK6P1, OR6B2, GS1-388B5.3, UBTFL1, SPZ1, SMR3A, OPN1MW3, OPN1LW, TEX13D, OR8A2P, HNRNPDP1, EEF1GP6,
GUSBP12, OR1D4, MTCO3P18, DDX3P3, OR2T1, AC130464.1, GS1-388B5.1, RP11-25D10.2, PROP1, HNRNPA3P14, OR10H4, KRTAP9-6, AZGP1P2, UBE2DNL, GGT2P, MTND5P9, CDC27P3, RP11-1082I11.2, OR4D2, EXOSC3P2, OPRPN, TPM3P2, MTCYBP23, AC018880.1, FRMPD2,
BCL9P1, RP11-684B20.1, HMGB1P32, MTND6P9, WASF1P1, MTCO2P8, OR5BL1P, GABRR1, AGGF1P9, RP11-159H10.1, AC103563.3, MTCYBP20, MTND4P31, SPATA31D4, SPMIP5, OR6D1P, OR6C75, MTCYBP12, OR11I1P, LA16C-349E11.1, BRD9P1, DCAF8L1, RP11-323C15.1, GU182357.6, OR2T34,
RP11-747H12.3, PRAMEF9, OR4T1P, OR2T12, OR2H5P, RESP18, OR8J1, USP17L20, TMEM207, MRRFP1, KLF2P2, MTCO3P42, GOLGA8F, MTATP6P3, OR11H5P, SPANXN1, PAEP, C1orf94, OR1P1, PRR20A, PRR20B, PRR20D, PRR20E, IGHV3-42, NIPA2P2,
AC139712.2, NANOGP10, RP11-281B1.2, PRPS1L1, MTND1P24, RP11-368M16.6, MTCYBP13, RFKP1, SPATA16, OR2AJ1, CT47A7, RP11-97C18.1, TRIM77, FGFR3P1, RP11-72M10.5, AK6P2, KRTAP2-1, NLRP4, OR1M1, OR52R1, RP11-193H5.7, KRTAP9-12P, MTND5P21, RP11-294C11.8, HTR4,
OR8G7P, CEACAM18, OR10K1, OR4D9, OR4K13, AC136352.1, TPRX1, RP11-88I21.1, OR9G3P, KIR3DL3, RP11-748H22.2, RP11-638I8.1, KATNBL1P6, RP11-325K19.3, ZNF859P, MTCO1P47, GPRC6A, OR52P2P, OR2G1P, RP11-294C11.10, OR5B21, SSX5, OR10G3, RP11-113D6.3, RP11-421K23.1,
ZIM3, RP11-744K17.8, SNRPCP14, RP11-62C3.10, DEFB129, RP5-1121H13.1, MTND6P14, PRR20C, KCNK18, ZNF725P, OR6C4, MUC7, GAPDHP49, OR6K2, MED15P6, DUX4L35, RP11-793H4.1, RP11-536C10.21, GSTT4, PRAMEF11, RP11-557C9.1, AC092646.1, H2AC3P, RP11-811I15.1, GSG1L2,
MTCO3P13, RP11-160H12.3, MTCYBP5, RP11-167P23.2, CCNT2P1, PCDH8P1, PDLIM1P3, SPANXA1, SPANXA2, OR51S1, OR4G4P, IGHVII-33-1, RP11-583F24.4, TRIM77BP, OR2T5, RP11-30H9.1, RP11-125H8.1, OR10G1P, RP11-375A20.1, LYZL1, OR10G6, COL6A4P1, ST8SIA3, RP11-497J7.1, DEFB108D,
OR4D5, RP5-1046G13.2, RP11-408E5.4, HNRNPA1P23, CT45A3, OR2T2, RP1-90J4.3, RP11-21I4.2, BNIP3P37, RP11-654F3.1, ANKRD34C, EIF2AP4, FSHR, OR2J4P, NF1P4, SPMIP8, HNRNPA1P24, CICP26, CTD-3187F8.12, AP000889.2, RP11-768G7.1, GPS2P2, OR5M11, OR6Y1, VDAC1P13,
CSN2, TOMM22P4, Z95704.3, HNRNPA1P6, CYP2B6, RP11-368M16.10, DPPA3P2, OR6T1, ST13P12, SMR3B, RP11-440D17.6, SLC9A3P2, TENT5D, MTND6P17, KRT18P58, FTLP18, GAGE12J, RP11-255B23.1, AGBL4, ARHGAP42P4, SSX3, FANCD2OS, NOX3, MROH4P, KCNH6,
IGHV3-36, RP11-497J7.4, PHB1P17, RP11-1217F2.9, TRIM53CP, MTND6P7, MTATP6P31, RP11-554D14.1, OR4A9P, OR4A6P, DRD2, TUBA3C, PHB2P1, DIPK1C, RP11-140K17.2, TRIM51G, GAGE1, TRIM53BP, COX6CP13, ADAM29, SIGLEC28P, ANP32D, RP11-65B23.3, ZNF619P1, UGT1A12P
